# SMR000326760

Organism: Homo sapiens
Source: DSigDB
Evidence: PubChem bioassay activity

Targets (3):
- CACNA1H (calcium voltage-gated channel subunit alpha1 H)
- TAAR1 (trace amine associated receptor 1)
- GNA15 (G protein subunit alpha 15)
